growth hormone secreting pituitary adenoma
Caenorhabditis elegans, Alliance of Genome Resources disease annotations

A pituitary tumor that secretes GROWTH HORMONE. In humans, excess HUMAN GROWTH HORMONE leads to ACROMEGALY.

Identifier: DOID:6255
Synonyms: acromegaly due to pituitary adenoma; ACROMEGALY DUE TO PITUITARY ADENOMA 1; familial somatotrophinoma; FIS; GH Secreting Pituitary Adenoma; GH-Secreting Pituitary Adenomas
Parent terms: is a functioning pituitary adenoma
Evidence codes: IEA electronic annotation

Associated genes (1):
- cki-2 (Cyclin-dependent kinase inhibitor domain-containing protein): marker via orthology, IEA based on CDKN1A (Hsa)
